Organism: Gallus gallus
Source: Gene Ontology annotations
Aspect: biological process
Evidence codes: IBA biological aspect of ancestor; IEA electronic annotation

Genes annotated directly (2):
- ACADSB (acyl-CoA dehydrogenase, short/branched chain): involved in, IEA
- PON1 (paraoxonase 1): involved in, IBA

Further genes annotated to more specific terms (133):
- HDC (histidine decarboxylase)
- ALDH1L2 (aldehyde dehydrogenase 1 family member L2)
- ACMSD (aminocarboxymuconate semialdehyde decarboxylase)
- LOC121108947 (medium-chain specific acyl-CoA dehydrogenase, mitochondrial)
- IDO2 (indoleamine 2,3-dioxygenase 2)
- SCP2 (sterol carrier protein 2)
- SRRL (serine racemase)
- LDHB (lactate dehydrogenase B)
- AMDHD1 (amidohydrolase domain containing 1)
- FAAH (fatty acid amide hydrolase)
- ABHD1 (abhydrolase domain containing 1)
- VDHAP (fatty acid amide hydrolase)
- CDO1 (cysteine dioxygenase type 1)
- CYP26B1 (cytochrome P450 family 26 subfamily B member 1)
- HMGCL (3-hydroxymethyl-3-methylglutaryl-CoA lyase)
- ACOX2 (acyl-CoA oxidase 2)
- DAO (D-amino acid oxidase)
- ABAT (4-aminobutyrate aminotransferase)
- UROC1 (urocanate hydratase 1)
- AGXT (alanine-glyoxylate aminotransferase)
- ECHS1 (enoyl-CoA hydratase, short chain 1)
- BCAT1 (branched chain amino acid transaminase 1)
- DECR1 (2,4-dienoyl-CoA reductase 1, mitochondrial)
- ACOX3 (acyl-CoA oxidase 3, pristanoyl)
- KMO (kynurenine 3-monooxygenase)
- HOGA1 (4-hydroxy-2-oxoglutarate aldolase 1)
- GOT1 (glutamic-oxaloacetic transaminase 1)
- ACAT1 (acetyl-CoA acetyltransferase 1)
- HADHA (hydroxyacyl-CoA dehydrogenase/3-ketoacyl-CoA thiolase/enoyl-CoA hydratase (trifunctional protein), alpha subunit)
- FAH (fumarylacetoacetate hydrolase)
- TDO2 (tryptophan 2,3-dioxygenase)
- PCCB (propionyl-CoA carboxylase beta subunit)
- CPT2 (carnitine palmitoyltransferase 2)
- CHDSD (chicken D-serine dehydratase)
- DPEP1 (dipeptidase 1)
- PAH (phenylalanine hydroxylase)
- PRODH (proline dehydrogenase 1)
- MAT1A (methionine adenosyltransferase 1A)
- HPD (4-hydroxyphenylpyruvate dioxygenase)
- CYP26C1 (cytochrome P450 family 26 subfamily C member 1)
- HAL (histidine ammonia-lyase)
- ACAA1 (acetyl-CoA acyltransferase 1)
- DHTKD1 (dehydrogenase E1 and transketolase domain containing 1)
- ALDH6A1 (aldehyde dehydrogenase 6 family member A1)
- BLMH (bleomycin hydrolase)
- AMDHD2 (amidohydrolase domain containing 2)
- KYNU (kynureninase)
- MTHFS (methenyltetrahydrofolate synthetase)
- MCCC1 (methylcrotonoyl-CoA carboxylase 1)
- ABHD3 (abhydrolase domain containing 3)
- HIBADH (3-hydroxyisobutyrate dehydrogenase)
- ECI1 (enoyl-CoA delta isomerase 1)
- CYP26A1 (cytochrome P450 family 26 subfamily A member 1)
- ECHDC2 (enoyl-CoA hydratase domain containing 2)
- RIMKLB (ribosomal modification protein rimK like family member B)
- AASS (aminoadipate-semialdehyde synthase)
- PHYH (phytanoyl-CoA 2-hydroxylase)
- HIBCH (3-hydroxyisobutyryl-CoA hydrolase)
- LOC420562 (probable acyl coa dehydrogenase 6-like)
- MCCC2 (methylcrotonoyl-CoA carboxylase 2)
- AUH (AU RNA binding methylglutaconyl-CoA hydratase)
- PRODH2 (proline dehydrogenase 2)
- CBS (cystathionine beta-synthase)
- HADH (hydroxyacyl-CoA dehydrogenase)
- GPT2 (glutamic--pyruvic transaminase 2)
- CYP2W2 (cytochrome P450, family 2, subfamily W, polypeptide 2)
- ASRGL1 (asparaginase like 1)
- NOS2 (nitric oxide synthase 2)
- ACOX1 (acyl-CoA oxidase 1)
- HACL1 (2-hydroxyacyl-CoA lyase 1)
- DBT (dihydrolipoamide branched chain transacylase E2)
- ILVBL (ilvB acetolactate synthase like)
- ACADL (acyl-CoA dehydrogenase, long chain)
- CRYM (crystallin mu)
- ECHDC1 (ethylmalonyl-CoA decarboxylase 1)
- MTRR (5-methyltetrahydrofolate-homocysteine methyltransferase reductase)
- LOC429098 (fatty-acid amide hydrolase 1-like)
- OTC (ornithine carbamoyltransferase)
- QPRT (quinolinate phosphoribosyltransferase)
- GOT2 (glutamic-oxaloacetic transaminase 2)
- LDHD (lactate dehydrogenase D)
- BCKDHA (branched chain keto acid dehydrogenase E1, alpha polypeptide)
- DPEP2 (dipeptidase 2)
- DLAT (dihydrolipoamide S-acetyltransferase)
- GCDH (glutaryl-CoA dehydrogenase)
- SLC25A17 (solute carrier family 25 member 17)
- MCCC2L (methylcrotonoyl-Coenzyme A carboxylase 2-like)
- ALDH4A1 (aldehyde dehydrogenase 4 family member A1)
- ACSF3 (acyl-CoA synthetase family member 3)
- SHMT1 (serine hydroxymethyltransferase 1)
- EHHADH (enoyl-CoA hydratase and 3-hydroxyacyl CoA dehydrogenase)
- PIPOX (pipecolic acid and sarcosine oxidase)
- A0A8V0ZSH6
- ACOT7 (acyl-CoA thioesterase 7)
- GLDC (glycine decarboxylase)
- F1NKG5
- LOC101747660 (uncharacterized LOC101747660)
- DECR2 (2,4-dienoyl-CoA reductase 2, peroxisomal)
- SLC16A3 (solute carrier family 16 member 3)
- ABHD2 (abhydrolase domain containing 2)
- AMT (aminomethyltransferase)
- DLD (dihydrolipoamide dehydrogenase)
- ACAA2 (acetyl-CoA acyltransferase 2)
- ALDH7A1 (aldehyde dehydrogenase 7 family member A1)
- AFMID (arylformamidase)
- NPL (N-acetylneuraminate pyruvate lyase)
- NOS1 (nitric oxide synthase 1)
- LDHA (lactate dehydrogenase A)
- A0A8V0Z9H7
- LPIN1 (lipin 1)
- GCSH (glycine cleavage system protein H)
- GLS2 (glutaminase 2)
- ACOT8 (acyl-CoA thioesterase 8)
- HAO1 (hydroxyacid oxidase 1)
- ACAD11 (acyl-CoA dehydrogenase family member 11)
- IVD (isovaleryl-CoA dehydrogenase)
- PYCR3 (pyrroline-5-carboxylate reductase 3)
- BCKDHB (branched chain keto acid dehydrogenase E1 subunit beta)
- HAAO (3-hydroxyanthranilate 3,4-dioxygenase)
- HGD (homogentisate 1,2-dioxygenase)
- NOS3 (nitric oxide synthase 3)
- GLUD2 (glutamate dehydrogenase 2)
- ABCD4 (ATP binding cassette subfamily D member 4)
- LPIN2 (lipin 2)
- ASS1 (argininosuccinate synthase 1)
- A0A8V0XAT8
- ALDH5A1 (aldehyde dehydrogenase 5 family member A1)
- ABCD2 (ATP binding cassette subfamily D member 2)
- AGXT2 (alanine--glyoxylate aminotransferase 2)
- SARDH (sarcosine dehydrogenase)
- GCAT (glycine C-acetyltransferase)
- AGMAT (agmatinase)
- PPM1K (protein phosphatase, Mg2+/Mn2+ dependent 1K)

GO term: carboxylic acid catabolic process
The chemical reactions and pathways resulting in the breakdown of carboxylic acids, any organic acid containing one or more carboxyl (-COOH) groups.
Identifier: GO:0046395
Synonyms: carboxylic acid breakdown; carboxylic acid catabolism; carboxylic acid degradation
Parent terms: is a carboxylic acid metabolic process; is a small molecule catabolic process
Child terms with annotated genes: sulfur amino acid catabolic process (6); aromatic amino acid catabolic process (15); branched-chain amino acid catabolic process (18); N-acetylneuraminate catabolic process (2); leukotriene catabolic process (2); dicarboxylic acid catabolic process (10); monocarboxylic acid catabolic process (56); proteinogenic amino acid catabolic process (67); non-proteinogenic amino acid catabolic process (10)
